Organism: Canis lupus familiaris
Source: Gene Ontology annotations
Aspect: biological process
Evidence codes: IBA biological aspect of ancestor; IEA electronic annotation; ISS sequence or structural similarity

Genes annotated directly (5):
- ABCA5 (ATP binding cassette subfamily A member 5): involved in, IEA
- ABCA8 (ATP binding cassette subfamily A member 8): involved in, IEA
- NAXE (NAD(P)HX epimerase): involved in, IEA; ISS
- TTC39B (tetratricopeptide repeat domain 39B): involved in, IBA; IEA
- TTC39D (tetratricopeptide repeat domain 39D): involved in, IBA; IEA

Further genes annotated to more specific terms (11):
- ABCG4 (ATP binding cassette subfamily G member 4)
- EGF (epidermal growth factor)
- APOE (apolipoprotein E)
- APOA1 (apolipoprotein A1)
- PON1 (paraoxonase 1)
- GPS2 (G protein pathway suppressor 2)
- NR1H2 (nuclear receptor subfamily 1 group H member 2)
- ABCA1 (ATP binding cassette subfamily A member 1)
- EEPD1 (endonuclease/exonuclease/phosphatase family domain containing 1)
- ZDHHC8 (zinc finger DHHC-type palmitoyltransferase 8)
- CAV1 (caveolin 1)

GO term: regulation of cholesterol efflux
Any process that modulates the frequency, rate or extent of cholesterol efflux. Cholesterol efflux is the directed movement of cholesterol, cholest-5-en-3-beta-ol, out of a cell or organelle.
Identifier: GO:0010874
Parent terms: is a regulation of cholesterol transport
Regulates: regulates cholesterol efflux
Child terms with annotated genes: positive regulation of cholesterol efflux (11); negative regulation of cholesterol efflux (1)
